Organism: Mus musculus
Source: miEAA, NPInter mature

microRNAs (1):
mmu-miR-6240

microRNA set: 4632427E13Rik
